Organism: Drosophila melanogaster
Source: FlyBase gene groups

Members (1):
- TfIIB

Gene group: Transcription factor ii b (TFIIB)
Identifier: FBgg0000346
Parent terms: subgroup of General transcription factors (GTF)
